Organism: Danio rerio
Source: ZFIN single-gene phenotypes, by affected structure or process
Aspect: biological process

Genes whose perturbation gives this phenotype (1):
- lgi1a (leucine rich glioma inactivated 1a): (decreased process quality) WT + MO2-lgi1a ZDB-PUB-111117-19

Further genes annotated to more specific terms (1):
- aldh7a1 (aldehyde dehydrogenase 7 family, member A1)

Phenotype: regulation of transmission of nerve impulse
Any process that modulates the frequency, rate or extent of transmission of a nerve impulse, the sequential electrochemical polarization and depolarization that travels across the membrane of a neuron in response to stimulation.
Identifier: GO:0051969
Synonyms: regulation of conduction of nerve impulse
Parent terms: is a regulation of cell communication; is a regulation of nervous system process
Regulates: regulates transmission of nerve impulse
Child terms with annotated genes: regulation of neuronal action potential (1)
